tubular aggregate myopathy 2
Caenorhabditis elegans, Alliance of Genome Resources disease annotations

A myopathy that is characterized by the presence of tubular aggregates in myofibrils and has material basis in heterozygous mutation in the ORAI1 gene on chromosome 12q24.

Identifier: DOID:0080686
Synonyms: TAM2
Parent terms: is a autosomal dominant disease; is a Tubular Aggregate Myopathies
Evidence codes: IEA electronic annotation

Associated genes (1):
- orai-1 (Protein orai): implicated via orthology, IEA based on ORAI1 (Hsa), Orai1 (Mmu)
